Transcription factor: TCF23 (transcription factor 23)
Species: Homo sapiens
Database: ChEA3 tissue library, prostate
Content: genes co-expressed with the factor in samples of this tissue

Co-expressed genes (300):
OR7D2 SAG CACNG8 SLC7A14 C5AR2 KIF6 ACKR2 CA5A ZNF665 ZNF554 NIBAN3 MYO15A KIR3DX1 MOBP ANKS4B CACNA1A ZNF556 TMEM266 ZBTB8B C2orf81 IL12RB1 TRIM72 FOXL2NB ZBTB8A LRRC57
P2RX5-TAX1BP3 PCDHB1 RP5-1000K24.2 TRMT9B CCL22 BCAS4 AP4S1 FCAR SLC24A4 CCR4 PDZD7 ZNF713 MEFV HINFP CTCFL CRYBB2P1 ACBD7 ZNF382 RPS6KA5 TLCD2 FAM227A RP11-307A17.2 AC016712.1 DRC8 RP11-551L14.4
CFAP97D1 ZNF788P ATCAY SLC28A2 WDR31 SCRG1 IKZF3 LRMDA MRPS17P1 MTO1 CHST6 TSLIG3C NPFFR1 USHBP1 ZNF101 SLC26A8 ZKSCAN3 KLHL6 TRIM73 MCF2L2 PDE4C ZNF70 TSPAN10 LRRC74B ZNF674
GABPB2 RP11-455G16.1 RAD51D ZNF347 HERC2P8 HCAR1 ZNF169 RP11-111M22.2 SLC35E3 ZNF660 HERC2P5 YWHAQP5 PTGES3L DCDC1 CSF2RA ORAI2 PLA2G4C HYKK IZUMO2 ZNF850 ZC3H12D UPB1 PGBD4 TMEM116 SLC4A8
RNFT2 SVOP ZNF793 ZNF8 CTD-2521M24.4 ABRAXAS1 CFAP92 DNAAF1 CYB5R5 ZNF527 TAF8 AC073065.3 ASB18 C4orf36 KIAA2012 RILPL1 AICDA ABCC9 SLC27A5 KLHL33 ZNF835 NKAP OLA1P3 TOGARAM2 ZSCAN5A
NECTIN4-AS1 HIF3A GEMIN6 ZNF383 GIPR NANOG RNF125 SCN3B C5AR1 HUNK CDC20B ADGRD2 SLC14A2 SLC1A6 ZNF200 PPP5D1P MORN3 LYPD5 CCDC30 ZNF506 ZNF774 SPN ALG14 LAIR1 ANKLE1
TYW5 RP11-286N22.8 ZNF557 TIPE3 AC110926.4 PCDHA4 PDE6A C8orf34 NR5A2 IZUMO1 FAM221A AC156455.2 ITK XKR4 PAAF1 RP11-586D19.1 STRC BEND2 SYNPO2L ZFP82 IDO2 GOLGA6L22 CD84 KCNJ5 CCL28
NMNAT1 TMEM213 CYP27C1 PRR19 ZNF829 ODF2L GPR155 LCTL CFAP221 WHAMMP3 SLFN12L CHRNA7 SPIRE2 HELB AMD1P4 SLC60A2 GNRHR2 ZBTB25 ABHD1 CTC-281F24.3 LINC02210 DAPK2 CD226 ATP1A4 ZNF785
RPP14 GLIPR1L2 ZNF766 GPR137C LRRD1 ZNF843 RPS6P20 MGAT4C PABIR3 RP11-10O17.1 NOS2P3 TMEM236 AP1M1 GPR82 FFAR2 SHC4 LIN28A CHST12 CATSPERG GPALPP1 RFTN2 TRAPPC2 GALR1 ZNF670-ZNF695 ZNF667
COL28A1 ZNF611 TEX9 KLRD1 ZFP42 SPMIP5 TCAF2 EPPIN TTC7B KCNG4 GTF2IRD2 RP11-153M7.3 OR7E94P C4BPB DISP2 SLC25A45 AL023806.1 CLNK ZNF234 NME7 RP11-44D5.1 ZNF568 ARL10 CCDC158 GSG1
ZNF519 ALG11 SCAND2P ZNF333 SPATA17 NOS1 C12orf76 TMEM192 CNDP1 WTIP SLC36A2 RASGRP3 KLF8 FUT2 TCEANC2 ZDHHC15 RILPL2 SCLY TMC2 ZNF570 GADL1 OPA3 SOX6 BNIP3P28 TMEM106A
DUSP28 CDH8 DLEU1 CPT1C ZNF19 CD3G ZNF675 RBM22P2 HRH4 ACOT11 RABGAP1L LRRC2 FRRS1L PKD1L2 C3orf62 CCDC150 FGF5 SANBR ZNF826P ZNF891 ORC4 ASPA QPRT RP11-74M13.4 ZC3H11D
